Gene set: ANK1
Organism: Homo sapiens
Source: Harmonizome dataset MSigDB Cancer Gene Co-expression Modules
Set type: co-expressed gene
Association: gene-gene associations by co-expression of genes across collections of microarray samples
Measurement: gene expression by microarray or RNA-seq
ankyrin 1, erythrocytic. Ankyrins are a family of proteins that link the integral membrane proteins to the underlying spectrin-actin cytoskeleton and play key roles in activities such as cell motility, activation, proliferation, contact and the maintenance of specialized membrane domains. Multiple isoforms of ankyrin with different affinities for various target proteins are expressed in a tissue-specific, developmentally regulated manner. Most ankyrins are typically composed of three structural domains: an amino-terminal domain containing multiple ankyrin repeats; a central region with a highly conserved spectrin binding domain; and a carboxy-terminal regulatory domain which is the least conserved and subject to variation. Ankyrin 1, the prototype of this family, was first discovered in the erythrocytes, but since has also been found in brain and muscles. Mutations in erythrocytic ankyrin 1 have been associated in approximately half of all patients with hereditary spherocytosis. Complex patterns of alternative splicing in the regulatory domain, giving rise to different isoforms of ankyrin 1 have been described. Truncated muscle-specific isoforms of ankyrin 1 resulting from usage of an alternate promoter have also been identified. [provided by RefSeq, Dec 2008] (NCBI Entrez Gene Database, 286)
Link: http://www.broadinstitute.org/gsea/msigdb/cards/GNF2_ANK1

Genes (74):
SLC4A1, XK, SLC22A4, BLVRB, MPP1, KLF1, SLC6A8, GYPE, ACSL6, GYPB, SPTB, PRDX2, EIF1AY, NARF, OSBP2, RHCE, ICAM4, TMCC2, ANK1, UBAC1, AHSP, HEBP1, GYPC, RANBP10, GATA1,
TRAK2, NUDT4, CA1, KAT2B, TRIM10, MAP2K3, DCAF11, SPTA1, FECH, BSG, FBXO7, KEL, PPOX, RHD, GLRX5, HBQ1, CDC27, XPO7, CTSE, TSPAN5, EPB42, HMBS, ALAS2, CA2, RNF123,
NFE2, CROCCP2, GYPA, UROD, FOXO3, HBD, TAL1, CLIC2, H4C3, SLC12A3, ALAD, EIF2AK1, TSPO2, TFDP1, GCLM, MINPP1, RAD23A, SELENBP1, RHAG, SNCA, H1-0, MARCHF8, ERMAP, BNIP3L
